Organism: Rattus norvegicus
Source: Rat Genome Database disease ontology annotations
Evidence codes: ISS sequence or structural similarity

Genes annotated directly (1):
- Frem1 (Fras1 related extracellular matrix 1): ISS from MouseDO

Disease: chromosome 9p deletion syndrome
A chromosomal deletion syndrome characterized by trigonocephaly, flattened occiput midface hypoplasia, long philtrum, prominent forehead, broad flat nasal bridge, anteverted nares, malformed external ears, hypertelorism, hypertonia, delayed psychomotor development and that has material basis in a contiguous gene deletion on the short arm of chromosome 9.
Identifier: DOID:0060732
Synonyms: 9p syndrome; Alfi syndrome; chromosome 9, monosomy 9p; Monosomy 9p; monosomy 9p syndrome
Parent terms: is a chromosomal deletion syndrome
